Gene list: basic amino acid transmembrane transporter activity
Species: Homo sapiens
Database: Harmonizome dataset GO Molecular Function Annotations
Description: Catalysis of the transfer of basic amino acids from one side of a membrane to the other. Basic amino acids have a pH above 7. (Gene Ontology, GO_0015174)
Link: http://amigo.geneontology.org/amigo/term/GO:0015174
Set type: molecular function
Association: gene-molecular function associations from curated gene annotations
Measurement: association by literature curation

Genes (9):
SLC15A4 SLC38A3 SLC38A7 SLC3A1 SLC66A1 SLC7A1 SLC7A2 SLC7A3 SLC7A4
